microRNA set: BMP signaling pathway involved in ureter morphogenesis (GO:0061149)
Species: Homo sapiens
Database: miEAA, GO Annotations indirect mature

microRNAs (1):
hsa-let-7i-5p
